# Paracoccidioidomycosis

Organism: Homo sapiens
Source: Harmonizome dataset DISEASES Text-mining Gene-Disease Association Evidence Scores 2025
Set type: disease
Association: gene-disease associations from automated text-mining of biomedical literature
Measurement: association by text-mining

A primary systemic mycosis that results_in systemic fungal infection located_in mucosa, located_in lymph nodes, located_in bone, located_in skin or located_in lungs, has_material_basis_in Paracoccidioides brasiliensis. (Human Disease Ontology, DOID_12662)

Genes (165):
CLEC7A IFNG IL10 EMB CD4 TNF IL4 CLEC6A TLR2 IL17A IL12RB1 CARD9 CD8A TLR4 IL1B TGFB1 IL6 CSF2 HSPD1 IL5 IFNGR1 CD209 IL2 TPI1 CLYBL
IL22 MYD88 FN1 CLEC4E KCNB1 CLEC4D FOXP3 CD86 IDO1 SYK RABAC1 PLB1 TLR9 ALB IL18 HSPA4 IL17RA IL1A ITGAX GABPB2 CABP1 GAPDH IFNGR2 STAT1 CYP51A1
IL13 CASP1 NLRP3 CD80 RORC CD207 CCL3 IL17F THNSL2 POMC PLG CCR5 HSP90AB1 HSP90AA1 NELFCD CXCL8 CD40 IL15 LGALS3 IL9 ITGB2 SERPINH1 IL17RC CD40LG CTLA4
PWP2 RPAP1 HPD CXCL9 TLR1 NOS2 C4B TBX21 TYRP1 PRF1 DPH6 FGB TLR7 C4A ARG1 AMN1 GATA2 ITGAE CALM3 PXDNL KLK15 PXDN FCGR3A R3HCC1L CALML4
CALML6 FCGR3B CALML3 CALML5 CGA CXCL10 GPR85 IFNB1 ACO2 CD28 IL33 TUB TNFRSF18 LOC112694756 CD69 ENO4 RAPGEF1 ITGAM CCL5 IDO2 DYNLT1 CXCL1 TLR3 GATA3 FASLG
CRP IK SELL FBXO3 STAT3 CIRSR RBPMS2 MBL2 CHIT1 TLR6 CCL11 H1-8 TXN OGA ICAM3 IL12RB2 GPHA2 FIBCD1 SOD3 AHR AIRE DOCK8 CCL2 CDR2 PRB2
CASP8 ACO1 CRHR1 GNLY BCL10 LTF CCL4 C3 CD1D CCR7 MSMO1 TBL1X ZNF341 IL1R1 LMLN
